GO term: phosphatidate cytidylyltransferase activity
Species: Homo sapiens
Database: Gene Ontology annotations
Description: Catalysis of the reaction: CTP + phosphatidate = diphosphate + CDP-diacylglycerol.
Identifier: GO:0004605
Synonyms: CDP-diacylglycerol synthase activity; CDP-diglyceride diphosphorylase activity; CDP-diglyceride pyrophosphorylase activity; CDP-diglyceride synthase activity
Parent terms: is a cytidylyltransferase activity
Aspect: molecular function
Evidence codes: IBA biological aspect of ancestor; IDA direct assay; IEA electronic annotation; ISS sequence or structural similarity; NAS non-traceable author statement; TAS traceable author statement

Genes annotated directly (3):
- CDS1 (CDP-diacylglycerol synthase 1): enables, IDA PMID:25375833; IDA PMID:8863531; IDA PMID:9407135; IEA; 1 more
- TAMM41 (TAM41 mitochondrial translocator assembly and maintenance homolog): enables, IEA; ISS; IBA
- CDS2 (CDP-diacylglycerol synthase 2): enables, IDA PMID:25375833; NAS PMID:9806839; TAS; IEA; 1 more
